# immune response-regulating cell surface receptor signaling pathway

Organism: Rattus norvegicus
Source: Gene Ontology annotations
Aspect: biological process
Evidence codes: IBA biological aspect of ancestor; IEA electronic annotation; IEP expression pattern; ISO sequence orthology; ISS sequence or structural similarity

The series of molecular signals initiated by an extracellular ligand binding to a receptor on the surface of the target cell capable of activating, perpetuating, or inhibiting an immune response.

Genes annotated directly (6):
- Cd40 (CD40 molecule): acts upstream of or within, ISO | involved in, IBA
- Vav3 (vav guanine nucleotide exchange factor 3): involved in, IBA
- Btla (B and T lymphocyte associated): acts upstream of or within, ISO | involved in, IEA; IBA
- Fpr2 (formyl peptide receptor 2): involved in, ISO
- Lyn (LYN proto-oncogene, Src family tyrosine kinase): involved in, ISS; ISO
- Vav1 (vav guanine nucleotide exchange factor 1): involved in, IEP PMID:1531699; IBA

Further genes annotated to more specific terms (245):
Fer, Khdrbs1, Lrrfip2, Tnfrsf21, Psen1, Plcg2, C5ar1, RT1-M3-1, Rela, Kir3dl1, Sos1, Ms4a1, Klrd1, Fcgr3a, Nr4a3, Nfkbia, Shc1, Mill2, Cd2ap, Hmgb1, RT1-Db1, Lilrc2, Fcna, Psen2, Clec2d2l3,
Lat2, Cd79b, Pde4d, Hras, Cr2, Nras, Gata3, Fcho1, Rftn1, Oscar, Abl1, Ifng, Klrc1, Rc3h2, Cd8b, Klre1, Fcer1g, Scimp, Ncr1, Clec4e, C3ar1, Slc39a6, Lat, Bag6, Cd8a,
Stk11, Oas1a, LOC134485274, Fcer2, Ap3b1, Skap1, Ncr3, Nfam1, Bcl10, Eif2b3, Clec2d2l1, Cmklr1, ENSRNOG00000063827, Thy1, Ticam1, Clec2g, Klri2, Tyrobp, Shb, Klrc2, Cd3g, Mog, Tbk1, Bmx, Tlr4,
Vtcn1, Itk, Cblb, Lair1, Ptpn22, Nfkbid, Cd3d, Nckap1l, Bcar1, Crkl, Fcgr2b, Clec2dl1, Btk, Fosl2, Klhl6, Clec2d2l2, Tec, Mnda, Ctla4, Bcl2, C3, Masp1, Fyn, Myd88, Rnf31,
Blnk, Lcp2, Carmil2, Skint8, Prkcb, Btnl12, Cd33, Mef2c, Tril, Ptpn6, Letmd1, Themis3, Irak1, Fyb2, Nfatc2, Grb2, Skint1, Zap70, Btn1a1, Pik3ap1, Tlr5, Ecsit, Fcgrt, Sh2b2, Pirb,
Fcer1a, Klri1, C5ar2, Rgccl1, Blvra, Rgcc, Nfkb1, Clec2d2, Cd79a, Lime1, Lilrb4, Syk, Plekha1, Nfkbiz, Malt1, ENSRNOG00000069029, Cd4, Cd28, Eif2b1, Ube2n, Ly96, Tlr2, Fcgr1a, Sppl3, S100a14,
Spn, Fcar, Eif2b5, Icoslg, RT1-CE16, Cd3e, Clec4d, Cd38, Map3k7, Tnip2, Btnl9, Prkce, Fpr2l3, Cd247, LOC134481532, Btnl10, Rab11fip2, Rdh13, Stoml2, RT1-Bb, Clec7a, Lilrb3, Btnl2, Fcmr, Zfp683,
Arpp21, Dennd1b, Foxp3, Nos2, Clec12b, Irf3, Akt1, Fyb1, Prkd2, Zc3h12a, Fcnb, Traf6, Lck, Blk, Klrk1, Ptprc, Fcgr2a, ENSRNOG00000067562, Themis, Mapk1, Tirap, Rc3h1, Lax1, Nmi, Irak2,
Cacnb3, Gp6, Cd19, Ripk2, Itgam, Cyrib, C1qtnf4, Rbck1, Cd276, Fpr1, Fpr2l1, Kit, Naglu, Lbp, Lilrb2, Mbl2, Tnip3, Cacnb4, Skint10, Myo1g, Clec2d, Eif2b2, Ticam2, ENSRNOG00000067708, Txk,
Bax, Pigr, Wnk1, Ffar2, Tmem126a, Pde4b, Eif2b4, Chuk, Siva1, Clec4a, Klrh1, Clec2h, Gpld1, Cd14, Masp2, Btnl4, Themis2, Traf3, Braf, Plcg1

Identifier: GO:0002768
Synonyms: immune response-regulating cell surface receptor signalling pathway
Parent terms: is a immune response-regulating signaling pathway; is a cell surface receptor signaling pathway
Child terms with annotated genes: immune response-activating cell surface receptor signaling pathway (217); immune response-inhibiting cell surface receptor signaling pathway (17); Fc receptor signaling pathway (24)
